autosomal recessive osteopetrosis 7
Xenopus tropicalis, Alliance of Genome Resources disease annotations

An osteopetrosis characterized by autosomal recessive inheritance that has material basis in homozygous or compound heterozygous mutation in the TNFRSF11A gene on chromosome 18q21.

Identifier: DOID:0110946
Synonyms: autosomal recessive osteoclast-poor osteopetrosis with hypogammaglobulinemia; autosomal recessive osteopetrosis type 7; OPTB7; osteoclast-poor osteopetrosis with hypogammaglobulinemia; osteopetrosis-hypogammaglobulinemia syndrome
Parent terms: is a autosomal recessive disease; is a osteopetrosis; is a agammaglobulinemia
Evidence codes: IEA electronic annotation

Associated genes (1):
- tnfrsf11a (tumor necrosis factor receptor superfamily member 11a): implicated via orthology, IEA based on TNFRSF11A (Hsa)
